Intracranial Hemorrhages
Mus musculus, Rat Genome Database disease ontology annotations

Bleeding within the SKULL, including hemorrhages in the brain and the three membranes of MENINGES. The escape of blood often leads to the formation of HEMATOMA in the cranial epidural, subdural, and subarachnoid spaces.

Identifier: DOID:9003104
Synonyms: Brain Hemorrhage; Brain Hemorrhages; intracranial hemorrhage; Posterior Fossa Hemorrhage; posterior fossa hemorrhages
Parent terms: is a cerebrovascular disease; is a Hemorrhage
Child terms with annotated genes: pituitary apoplexy (1); Subarachnoid Hemorrhage (75); Cerebral Hemorrhage (112); Traumatic Intracranial Hemorrhage (11)
Evidence codes: IMP mutant phenotype; ISO sequence orthology

Genes annotated directly (31):
- Arvcf (armadillo repeat gene deleted in velocardiofacial syndrome): ISO from ClinVar PMID:25741868
- Cdc42 (cell division cycle 42): ISO from ClinVar PMID:25741868
- Chd7 (chromodomain helicase DNA binding protein 7): ISO from ClinVar PMID:18505430
- Col4a1 (collagen, type IV, alpha 1): ISO from ClinVar PMID:16598045
- Ephb4 (Eph receptor B4): ISO from ClinVar PMID:25741868
- Erf (Ets2 repressor factor): ISO from ClinVar
- F10 (coagulation factor X): ISO from ClinVar PMID:25741868
- F7 (coagulation factor VII): ISO from CTD PMID:15595332
- Frem1 (Fras1 related extracellular matrix protein 1): ISO from ClinVar PMID:25741868
- Hbb-b1 (hemoglobin, beta adult major chain): ISO PMID:21725744
- Hspb1 (heat shock protein family B (small) member 1): ISO PMID:15472083
- Il1rapl1 (interleukin 1 receptor accessory protein-like 1): ISO from ClinVar
- Il6 (interleukin 6): susceptibility, ISO PMID:15331795
- Itgb3 (integrin beta 3): ISO from ClinVar PMID:16199547
- Kcnj1 (potassium inwardly-rectifying channel, subfamily J, member 1): ISO from ClinVar PMID:11318951
- Mks1 (MKS transition zone complex subunit 1): ISO from ClinVar PMID:16415886
- Nos3 (nitric oxide synthase 3, endothelial cell): treatment, ISO PMID:29203281
- Nras (Nras proto-oncogene, GTPase): ISO from ClinVar PMID:23334668
- Nsd2 (nuclear receptor binding SET domain protein 2): ISO from ClinVar PMID:23823660
- Pik3ca (phosphatidylinositol-4,5-bisphosphate 3-kinase catalytic subunit alpha): ISO from ClinVar PMID:18829572
- Plat (plasminogen activator, tissue): ISO from CTD PMID:11320361
- Plau (plasminogen activator, urokinase): ISO from CTD PMID:10392865; ISO PMID:21779364
- Ppp1r1b (protein phosphatase 1, regulatory inhibitor subunit 1B): ISO PMID:23543809
- Psen1 (presenilin 1): IMP PMID:9160754
- Rnf213 (ring finger protein 213): ISO from ClinVar PMID:25741868
- Serping1 (serine (or cysteine) peptidase inhibitor, clade G, member 1): treatment, ISO PMID:21779364
- Shoc2 (Shoc2, leucine rich repeat scaffold protein): ISO PMID:34368865
- Slc23a1 (solute carrier family 23 (nucleobase transporters), member 1): ISO from CTD PMID:11984597
- Tnf (tumor necrosis factor): ISO PMID:16322490
- Trf (transferrin): ISO PMID:16671451
- Ubiad1 (UbiA prenyltransferase domain containing 1): ISO from CTD PMID:23533172

Further genes annotated to more specific terms (165):
Abcb11, Abcc8, Ace, Adipoq, Adora1, Ager, Aif1, Anxa1, Ap1s1, Apex1, Apoe, App, Aqp4, Atp6v1a, Bace1, Bax, Bcl2, Bcl2l1, Bdnf, Becn1, Bnip3, Bnip3l, C3, Ca2, Casp12,
Casp3, Casp8, Casp9, Ccl20, Cd14, Cd36, Cfh, Cfhr1, Cnot1, Cntf, Col4a2, Crh, Csf3, Cul4b, Cxcl1, Cxcr4, Cybb, Dag1, Dcx, Ddit3, Ddx3x, Edn1, Ednrb, Epo, Erbb4,
Ern1, Esr1, F13a1, F2, F8, Flt1, Fto, Gabrb3, Gdnf, Gli1, Gp6, Gpx3, Gsk3b, Gsn, Hcn1, Hif1a, Hmox1, Hmox2, Hp, Hspd1, Htr1b, Iars2, Icam1, Ifnb1, Il1b,
Il1rn, Ireb2, Irf9, Itga2, Itga2b, Itgav, Itgb2, Kansl1, Kat6b, Kcnj10, Kcnn4, Kdr, Lcn2, Map1lc3a, Map3k5, Map3k7, Mdm2, Mir126a, Mir140, Mir152, Mir23a, Mmp12, Mmp13, Mmp2, Mmp3,
Mmp9, Mpz, mt-Tl1, Mt1, Mt2, Mtor, Nf1, Nfe2l2, Nfkb1, Nfkb2, Nfkbia, Ngb, Nlk, Nos2, Notch1, Nppb, Npy, Nqo1, Nrg1, Nsd1, Ntn1, Ntrk2, Pdcd10, Pdgfrb, Pik3cb,
Pkd1l1, Plod3, Pomc, Pparg, Prkn, Ptch1, Ptgs2, Pura, Qars1, Rad21, Rela, Relb, S100b, Sema6b, Serpina3n, Serpinc1, Shh, Slc24a1, Slc8b1, Smo, Snrnp200, Spp1, Sptlc1, Sqstm1, Stat3,
Tacr1, Tcf4, Thbs1, Thbs2, Tjp1, Tlr4, Tmbim6, Tnc, Trem1, Trpm4, Unc5b, Vegfa, Yap1, Zeb2, Zfp292
